PNMA5 (Homo sapiens): relations recorded in curated interaction databases

PNMA5 interacts with ACTA1 (IntAct) [PMID 32814053]; AP1M1 (IntAct/BioGRID) [PMID 25416956]; APPL1 (IntAct/BioGRID) [PMID 32296183]; ARPC4 (IntAct/BioGRID) [PMID 25416956, 31515488, 32296183]; ATP1A3 (IntAct) [PMID 32814053]; CADPS (BioGRID) [PMID 32296183]; CARD9 (IntAct/BioGRID) [PMID 25416956]; CARNMT1 (IntAct/BioGRID) [PMID 28514442, 33961781]; CCDC102B (IntAct/BioGRID) [PMID 25416956, 32296183]; CCNC (IntAct/BioGRID) [PMID 25416956, 31515488]; CDC23 (IntAct/BioGRID) [PMID 25416956]; CEP57L1 (IntAct/BioGRID) [PMID 25416956]; CETN2 (IntAct/BioGRID) [PMID 25416956]; CRACR2A (IntAct/BioGRID) [PMID 32296183]; CSTPP1 (IntAct/BioGRID) [PMID 25416956, 32296183]; CTNNA3 (IntAct/BioGRID) [PMID 32296183]; DDX6 (IntAct/BioGRID) [PMID 25416956]; DUX4 (IntAct/BioGRID) [PMID 26816005]; DZIP1L (IntAct/BioGRID) [PMID 32296183]; EHHADH (IntAct/BioGRID) [PMID 32296183]; ETV6 (BioGRID) [PMID 32296183]; FOXH1 (IntAct/BioGRID) [PMID 32296183]; FOXP1 (BioGRID) [PMID 32296183]; FSD2 (IntAct/BioGRID) [PMID 32296183]; GAS8 (IntAct/BioGRID) [PMID 32296183].
PNMA5 interacts with GFAP (IntAct) [PMID 32814053]; GLIPR2 (BioGRID) [PMID 25416956]; GOLGA6L9 (IntAct/BioGRID) [PMID 32296183]; GORASP2 (IntAct/BioGRID) [PMID 25416956, 29892012, 32296183]; GPRASP3 (IntAct/BioGRID) [PMID 32296183]; GRB2 (IntAct/BioGRID) [PMID 25416956]; GTF3C1 (BioGRID) [PMID 33961781]; GTF3C2 (IntAct/BioGRID) [PMID 28514442, 33961781]; GYS1 (IntAct/BioGRID) [PMID 32296183]; HOOK3 (IntAct/BioGRID) [PMID 32296183]; HSF2BP (IntAct/BioGRID) [PMID 32296183]; KIF9 (IntAct/BioGRID) [PMID 32296183]; KIFC3 (IntAct/BioGRID) [PMID 32296183]; KPNA2 (IntAct/BioGRID) [PMID 25416956]; LHX3 (IntAct/BioGRID) [PMID 32296183]; LNX1 (IntAct/BioGRID) [PMID 32296183]; MAGED1 (IntAct/BioGRID) [PMID 32296183]; MOAP1 (IntAct/BioGRID) [PMID 25416956]; MYO15B (IntAct/BioGRID) [PMID 25416956]; NTAQ1 (IntAct/BioGRID) [PMID 25416956, 31515488, 32296183]; PAX5 (IntAct/BioGRID) [PMID 32296183]; PECAM1 (IntAct) [PMID 32814053]; PNKP (IntAct/BioGRID) [PMID 32296183]; PNMA1 (IntAct/BioGRID) [PMID 25416956, 32296183]; POLR3C (IntAct/BioGRID) [PMID 25416956].
PNMA5 interacts with PRKAA1 (IntAct/BioGRID) [PMID 25416956, 31515488]; PSMA1 (IntAct/BioGRID) [PMID 25416956]; RAB5A (IntAct) [PMID 32814053]; RAD23B (IntAct/BioGRID) [PMID 25416956, 32296183]; SH3KBP1 (IntAct/BioGRID) [PMID 25416956]; SORBS3 (IntAct/BioGRID) [PMID 32296183]; SPG21 (IntAct/BioGRID) [PMID 32296183]; TBC1D22B (IntAct/BioGRID) [PMID 25416956, 29892012]; TCEA2 (IntAct/BioGRID) [PMID 32296183]; TCEANC (IntAct/BioGRID) [PMID 32296183]; TNPO2 (IntAct/BioGRID) [PMID 25416956]; TTC23 (IntAct/BioGRID) [PMID 25416956]; TUBA8 (BioGRID) [PMID 32296183]; TXNL4B (IntAct/BioGRID) [PMID 25416956]; UACA (IntAct/BioGRID) [PMID 28514442, 33961781]; UBASH3A (IntAct/BioGRID) [PMID 32296183]; VIM (IntAct/BioGRID) [PMID 25416956, 32814053]; VPS28 (IntAct/BioGRID) [PMID 25416956]; ZBTB25 (IntAct/BioGRID) [PMID 25416956, 31515488]; ZBTB8A (IntAct/BioGRID) [PMID 28514442, 33961781]; ZFYVE26 (IntAct/BioGRID) [PMID 25416956, 31515488]; ZMYND19 (IntAct/BioGRID) [PMID 25416956, 32296183]; ZNF521 (BioGRID) [PMID 32296183]; ZRANB1 (IntAct/BioGRID) [PMID 32296183].